microRNA set: GO0010469 regulation of receptor activity
Species: Rattus norvegicus
Database: miEAA, miRWalk GO mature

microRNAs (1):
- rno-miR-199a-5p
